abnormal caudal vertebrae morphology
Mus musculus, Mouse Genome Informatics, Mammalian Phenotype annotations of single-gene genotypes

any structural anomaly of the bony segments of the coccyx or tail

Identifier: MP:0002759
Synonyms: abnormal tail vertebrae morphology
Parent terms: is a abnormal vertebrae morphology; is a abnormal tail morphology
Child terms with annotated genes: decreased caudal vertebrae number (38); caudal vertebral transformation (9); caudal vertebral fusion (19); small caudal vertebrae (10); caudal hemivertebra (2); increased caudal vertebrae number (2); decreased bone mineral density of caudal vertebrae (1); increased bone mineral density of caudal vertebrae (1)

Genes whose perturbation gives this phenotype (62):
- Trim61 (tripartite motif-containing 61): Trim61<em1(IMPC)Mbp>/Trim61<em1(IMPC)Mbp>
- Cx3cr1 (C-X3-C motif chemokine receptor 1): Cx3cr1<em1(IMPC)Mbp>/Cx3cr1<em1(IMPC)Mbp>
- Gdf11 (growth differentiation factor 11): Gdf11<tm1Sjl>/Gdf11<tm1Sjl> PMID:19298661
- crn (cranioschisis): crn/crn
- Hk (hook): Hk/Hk<+>; Hk/Hk
- Lox (lysyl oxidase): Lox<em1(IMPC)Mbp>/Lox<+>
- Tyro3 (TYRO3 protein tyrosine kinase 3): sky/sky
- Hi: Hi/Hi<+>; Hi/Hi
- Parp4 (poly (ADP-ribose) polymerase family, member 4): Parp4<em1(IMPC)Mbp>/Parp4<em1(IMPC)Mbp>
- Crkl (Crk like proto-oncogene, adaptor protein): Crkl<tm1Hkp>/Crkl<tm1Hkp> PMID:12082638
- Plagl1 (pleiomorphic adenoma gene-like 1): Plagl1<tm1Jour>/Plagl1<+> PMID:17084362
- Aff4 (AF4/FMR2 family, member 4): Aff4<em1(IMPC)Mbp>/Aff4<+>
- Npr3 (natriuretic peptide receptor 3): Npr3<lgj>/Npr3<lgj> PMID:10468599; Npr3<lgj-2J>/Npr3<lgj-2J> PMID:10468599; Npr3<stri>/Npr3<stri> PMID:10468599; 1 more
- Dh (dominant hemimelia): Dh/Dh PMID:8689588; Dh/Dh<+> PMID:8689588
- Ccn3 (cellular communication network factor 3): Ccn3<tm1Cabo>/Ccn3<+> PMID:18289368; Ccn3<tm1Cabo>/Ccn3<tm1Cabo> PMID:18289368
- Fgf3 (fibroblast growth factor 3): Fgf3<tm1Mrc>/Fgf3<tm1Mrc> PMID:8223243; Fgf3<tm2Mrc>/Fgf3<tm2Mrc> PMID:8223243
- Pde5a (phosphodiesterase 5A, cGMP-specific): Pde5a<em1(IMPC)Mbp>/Pde5a<+>
- Pt (pintail): Pt/Pt
- Dsht: Dsht/Dsht<+>
- Epha2 (Eph receptor A2): Epha2<Gt(ROSABetageo)CN3Yiw>/Epha2<Gt(ROSABetageo)CN3Yiw> PMID:11287184
- Pkdcc (protein kinase domain containing, cytoplasmic): Pkdcc<tm1Hssk>/Pkdcc<tm1Hssk> PMID:19097194
- Eng (endoglin): Eng<em1(IMPC)Mbp>/Eng<+>
- Porcn (porcupine O-acyltransferase): Porcn<tm1Vdv>/Porcn<+> PMID:22412863; Porcn<tm1Vdv>/Y PMID:22412863
- Sox11 (SRY (sex determining region Y)-box 11): Sox11<tm1Weg>/Sox11<tm1Weg> PMID:15254231
- Sfrp2 (secreted frizzled-related protein 2): Sfrp2<tm1Ktas>/Sfrp2<tm1Ktas> PMID:18729207
- Etl4 (enhancer trap locus 4): Etl4<Gt(6LSN)6029Gos>/Etl4<Gt(6LSN)6029Gos> PMID:9706697; Etl4<Gt(pU8)80211Imeg>/Etl4<Gt(pU8)80211Imeg> PMID:16204209
- Ror2 (receptor tyrosine kinase-like orphan receptor 2): Ror2<tm1Gdy>/Ror2<tm1Gdy> PMID:10700181; Ror2<tm1Anec>/Ror2<tm1Anec> PMID:18353862
- Cysltr2 (cysteinyl leukotriene receptor 2): Cysltr2<em1(IMPC)Mbp>/Cysltr2<em1(IMPC)Mbp>
- Chrna2 (cholinergic receptor nicotinic alpha 2 subunit): Chrna2<em1(IMPC)Mbp>/Chrna2<em1(IMPC)Mbp>
- Cacna1c (calcium channel, voltage-dependent, L type, alpha 1C subunit): Cacna1c<em1(IMPC)Mbp>/Cacna1c<+>
- cy (crinkly tail): cy/cy PMID:536693
- Dll3 (delta like canonical Notch ligand 3): Dll3<pu-J>/Dll3<pu-J>
- Xaf1 (XIAP associated factor 1): Xaf1<em1(IMPC)Mbp>/Xaf1<em1(IMPC)Mbp>
- Pax1 (paired box 1): Pax1<un-i>/Pax1<un-i> PMID:16093716; Pax1<un>/Pax1<un> PMID:24538930; Pax1<tm1Neu>/Pax1<tm1Neu> PMID:9671740
- Dmrt2 (doublesex and mab-3 related transcription factor 2): Dmrt2<tm1Rjo>/Dmrt2<tm1Rjo> PMID:16387292
- Glg1 (golgi apparatus protein 1): Glg1<Gt(KST005)Byg>/Glg1<Gt(KST005)Byg> PMID:20023171
- Map3k4 (mitogen-activated protein kinase kinase kinase 4): Map3k4<tm1Glj>/Map3k4<tm1Glj> PMID:16199873
- Slc29a3 (solute carrier family 29 (nucleoside transporters), member 3): Slc29a3<em1(IMPC)Mbp>/Slc29a3<em1(IMPC)Mbp>
- tk (tail-kinks): tk/tk
- pr (porcine tail): pr/pr
- Col1a2 (collagen, type I, alpha 2): Col1a2<oim>/Col1a2<oim> PMID:8446583
- ctl: ctl/ctl
- Mllt10 (myeloid/lymphoid or mixed-lineage leukemia; translocated to, 10): Mllt10<em1(IMPC)Mbp>/Mllt10<+>
- Cpap (centrosome assembly and centriole elongation protein): Cpap<tm1a(EUCOMM)Wtsi>/Cpap<tm1a(EUCOMM)Wtsi> PMID:23166506
- Sp8 (trans-acting transcription factor 8): Sp8<tm1Aman>/Sp8<+> PMID:14597661
- Hoxc (homeobox C cluster): Hoxc<tm1Nogu>/Hoxc<tm1Nogu> PMID:10753520
- Wnt3a (WNT family member 3A): Wnt3a<vt>/Wnt3a<vt> PMID:8595882
- Vstm2a (V-set and transmembrane domain containing 2A): Vstm2a<em1(IMPC)Mbp>/Vstm2a<em1(IMPC)Mbp>
- Acp5 (acid phosphatase 5, tartrate resistant): Acp5<tm1Ahdm>/Acp5<tm1Ahdm> PMID:8898228
- Nog (noggin): Nog<em1(IMPC)Mbp>/Nog<+>
- jg (jagged tail): jg/jg
- Twsg1 (twisted gastrulation BMP signaling modulator 1): Twsg1<tm1Emdr>/Twsg1<tm1Emdr> PMID:14681194; Twsg1<tm1.1Mboc>/Twsg1<tm1.1Mboc> PMID:15013800
- Ndc1 (NDC1 transmembrane nucleoporin): Ndc1<sks>/Ndc1<sks> PMID:3220432
- Jag2 (jagged 2): Jag2<sm>/Jag2<sm>
- Phex (phosphate regulating endopeptidase homolog, X-linked): Phex<Hyp>/Y PMID:14751570; Phex<Hyp>/Phex<+> PMID:14751570; Phex<Hyp>/Phex<Hyp> PMID:14751570; 3 more
- Lrp6 (low density lipoprotein receptor-related protein 6): Lrp6<Cd>/Lrp6<+>; Lrp6<Cd>/Lrp6<Cd> PMID:16126904
- us (urogenital syndrome): us/us PMID:7906966
- Cfd (complement factor D): Cfd<em1(IMPC)Mbp>/Cfd<em1(IMPC)Mbp>
- Helq (helicase, POLQ-like): Helq<em1(IMPC)Mbp>/Helq<em1(IMPC)Mbp>
- Axin1 (axin 1): Axin1<Fu>/Axin1<+> PMID:17246824; Axin1<Fu>/Axin1<Fu> PMID:17246824; Axin1<Fu-ki>/Axin1<+>
- Hoxb13 (homeobox B13): Hoxb13<tm2Mrc>/Hoxb13<tm2Mrc> PMID:12679105; Hoxb13<tm1Mrc>/Hoxb13<tm1Mrc> PMID:12679105; Hoxb13<tm3Mrc>/Hoxb13<tm3Mrc> PMID:12679105; 1 more
- Knk: Knk/Knk<+> PMID:19877283

Further genes annotated to more specific terms (45):
- Wls (wntless WNT ligand secretion mediator)
- Ppp5c (protein phosphatase 5, catalytic subunit)
- Nkx3-2 (NK3 homeobox 2)
- Fgfr2 (fibroblast growth factor receptor 2)
- Fgfr1 (fibroblast growth factor receptor 1)
- Rpl38 (ribosomal protein L38)
- Tyrobp (TYRO protein tyrosine kinase binding protein)
- Tal (talipes)
- T (brachyury, T-box transcription factor T)
- Fgfr3 (fibroblast growth factor receptor 3)
- Noto (notochord homeobox)
- Pex3 (peroxisomal biogenesis factor 3)
- Brd7 (bromodomain containing 7)
- Dact1 (dishevelled-binding antagonist of beta-catenin 1)
- Slx4 (SLX4 structure-specific endonuclease subunit)
- Aktip (AKT interacting protein)
- Rpl24 (ribosomal protein L24)
- Dusp4 (dual specificity phosphatase 4)
- Mecom (MDS1 and EVI1 complex locus)
- Sytl1 (synaptotagmin-like 1)
- Mta1 (metastasis associated 1)
- Hoxc10 (homeobox C10)
- Tshr (thyroid stimulating hormone receptor)
- Pcsk5 (proprotein convertase subtilisin/kexin type 5)
- Nrarp (Notch-regulated ankyrin repeat protein)
- Wnt5a (WNT family member 5A)
- f
- Zmynd8 (zinc finger, MYND-type containing 8)
- Tacc3 (transforming, acidic coiled-coil containing protein 3)
- Pole4 (polymerase (DNA-directed), epsilon 4 (p12 subunit))
- Fgf9 (fibroblast growth factor 9)
- Tl5
- Zic3 (zinc finger protein of the cerebellum 3)
- Lfng (LFNG O-fucosylpeptide 3-beta-N-acetylglucosaminyltransferase)
- Hotair (HOX transcript antisense RNA (non-protein coding))
- Rps7 (ribosomal protein S7)
- mea (meander tail)
- Zbtb16 (zinc finger and BTB domain containing 16)
- Acan (aggrecan)
- Krt90 (keratin 90)
- Hoxd9 (homeobox D9)
- Gt(ROSA)26Sor (gene trap ROSA 26, Philippe Soriano)
- Hoxc13 (homeobox C13)
- Jsr (jumbled spine and ribs)
- Sfn (stratifin)
